# regulation of pathway-restricted SMAD protein phosphorylation (GO:0060393)

Organism: Danio rerio
Source: FishEnrichr library GO Biological Process 2018
Set type: genes annotated to a Gene Ontology biological process

Genes (43):
admp, bmp10, bmp15, bmp16, bmp2a, bmp2b, bmp3, bmp4, bmp5, bmp6, bmp7a, bmp7b, bmp8a, gdf10a, gdf10b, gdf11, gdf2, gdf3, gdf5, gdf6a, gdf6b, gdf7, gdf9, inha, inhbaa,
inhbab, inhbb, lft1, lft2, LOC100329520, LOC100332902, LOC101885590, mstna, mstnb, ndr1, ndr2, smad6a, spaw, tgfb1a, tgfb1b, tgfb2, tgfb3, tgfb5
